# ornithine carbamoyltransferase deficiency

Organism: Homo sapiens
Source: DISEASES (Jensen lab), knowledge channel; confidence from 1 to 5

An urea cycle disorder that involves a mutated and ineffective form of the enzyme ornithine transcarbamylase.

Genes annotated directly (1):
- OTC (ornithine transcarbamylase): confidence 5, MedlinePlus

Identifier: DOID:9271
Synonyms: deficiency disease, ornithine carbamoyltransferase; deficiency of citrulline phosphorylase; Ornithine Transcarbamylase Deficiencies; Ornithine Transcarbamylase Deficiency; Ornithine Transcarbamylase Deficiency Disease; ORNITHINE TRANSCARBAMYLASE DEFICIENCY, HYPERAMMONEMIA DUE TO
Parent terms: is a X-linked monogenic disease; is a Hyperammonemia; is a urea cycle disorder
